copper ion export
Drosophila melanogaster, Gene Ontology annotations

The directed movement of copper ions out of a cell or organelle.

Identifier: GO:0060003
Synonyms: copper export
Parent terms: is a copper ion transmembrane transport
Aspect: biological process
Evidence codes: IBA biological aspect of ancestor

Genes annotated directly (1):
- ATP7 (ATP7): involved in, IBA
